Organism: Homo sapiens
Source: Gene Ontology annotations
Aspect: cellular component
Evidence codes: IBA biological aspect of ancestor; IDA direct assay; IEA electronic annotation; IPI physical interaction

Genes annotated directly (5):
- RAD9A: part of, IPI PMID:19464297; IDA PMID:31776186; IDA PMID:36841485; IEA; 1 more
- RAD9B: part of, IEA; IBA
- HUS1: part of, IPI PMID:19464297; IDA PMID:31776186; IDA PMID:36841485; IEA; 1 more
- RAD1: part of, IPI PMID:19464297; IDA PMID:31776186; IDA PMID:36841485; IBA
- HUS1B: part of, IEA; IBA

GO term: checkpoint clamp complex
Conserved heterotrimeric complex of PCNA-like proteins that is loaded onto DNA at sites of DNA damage.
Identifier: GO:0030896
Synonyms: CCC; Rad9-Hus1-Rad1 (9-1-1) clamp complex
Parent terms: is a nuclear protein-containing complex; part of condensed nuclear chromosome
